Set: PMC8121977-mmc4.xlsx-Up In PP HEP Vs PC HEP-Gene
Species: Homo sapiens
Database: Enrichr library Rummagene signatures
Study: PMC8121977
Set type: gene sets mined from supplementary tables of open-access papers
Resource: https://rummagene.com/

Labelled up (39):
ALB, ALDOB, ASS1, CCDC71L, CRP, CYP2A13, CYP2A6, CYP2A7, CYP3A43, CYP3A5, DEFB1, FGA, FGB, FGG, FGL1, HAL, HAMP, HP, HPGD, HPR, HPX, IGF1, IL1RN, NNMT, ORM1,
ORM2, PLA2G2A, SDS, SGK1, TF, TIMP1, TTR, UGT2B10, UGT2B11, UGT2B15, UGT2B17, UGT2B28, UGT2B4, UGT2B7
